ATPase-coupled monoatomic cation transmembrane transporter activity
Candidozyma auris, Gene Ontology annotations

Enables the transfer of a solute or solutes from one side of a membrane to the other according to the reaction: ATP + H2O + cation(out) = ADP + phosphate + cation(in).

Identifier: GO:0019829
Synonyms: ATP-dependent cation transmembrane transporter activity; cation-transporting ATPase activity
Parent terms: is a monoatomic cation transmembrane transporter activity; is a active monoatomic ion transmembrane transporter activity; is a ATPase-coupled transmembrane transporter activity
Child terms with annotated genes: P-type calcium transporter activity (1); proton-transporting ATPase activity, rotational mechanism (18)
Aspect: molecular function
Evidence codes: IEA electronic annotation

Genes annotated directly: enables, IEA (18):
B9J08_000969 B9J08_001774 B9J08_002173 B9J08_002491 CJI97_000025 CJI97_000177 CJI97_000435 CJI97_000855 CJI97_000988 CJI97_001608 CJI97_001729 CJI97_001889 CJI97_002035 CJI97_002435 CJI97_002879 CJI97_002911 CJI97_004407 CJI97_004686

Further genes annotated to more specific terms (18):
B9J08_001677, B9J08_002699, B9J08_000867, B9J08_001005, CJI97_003739, CJI97_002554, CJI97_000885, CJI97_000027, B9J08_001150, B9J08_005509, CJI97_001025, B9J08_004933, B9J08_001360, B9J08_005285, CJI97_005432, B9J08_001784, CJI97_001356, CJI97_002751
